microRNA set: PPA1
Species: Homo sapiens
Database: miEAA, miRTarBase mature

microRNAs (7):
- hsa-miR-200b-5p
- hsa-miR-361-5p
- hsa-miR-30a-5p
- hsa-miR-200a-5p
- hsa-miR-101-5p
- hsa-miR-518d-3p
- hsa-miR-16-5p
